# Clcn5

Organism: Mus musculus
Source: miEAA, NPInter mature

microRNAs (2):
mmu-miR-182-5p, mmu-miR-500-3p
